ECI1 (Homo sapiens): relations recorded in MSigDB transcription factor motif sets

ECI1 has its expression controlled by AR; FOXA1; NF1.